Organism: Danio rerio
Source: FishEnrichr library Phenotype GeneRIF Predicted zscore
Set type: genes predicted for the term from their co-expression with genes already linked to it

Genes (98):
acvr1l, akap12b, apela, arf5, asb11, atp2b1a, bmp2b, bmp4, bmp7a, bms1, brd2a, ccnd1, cdc25b, cdc6, cdt1, cfdp1, chd7, chrd, cnot8, ctcf, cxcr4a, cyp26a1, ddx27, ddx39ab, dhx16,
dkc1, dtl, dvl2, elavl1a, esco2, etv4, etv5b, eve1, ezh2, fbl, foxa3, foxi1, fzd7b, gbx1, gdf3, gpc4, gsc, gspt1l, has2, hcfc1a, hdac1, her1, her5, her7, hes6,
id1, itga5, kri1, leo1, lft1, mapk14a, med27, mych, ncaph, nipblb, noto, nucleolin, pnn, pnrc2, pou5f3, rac1a, rad21a, rbmx, ror2, sae1, sall4, sfrp1a, slc43a1a, smarca4a, smo,
snai1a, snu13b, snw1, sox11a, sox11b, sox3, sp1, ssrp1a, stm, tbx16, tbxta, tcf3a, tdgf1, tp53, ttk, uhrf1, vangl2, vgll4l, vox, vrtn, wdr43, wnt11, zic2b

Set: somitogenesis
